Organism: Mus musculus (genes given as human orthologs)
Source: Harmonizome dataset MPO Gene-Phenotype Associations
Set type: phenotype
Association: gene-phenotype associations from phenotyping studies of knockout mice
Measurement: association by various assays depending on phenotype

Genes (24):
HR CDH23 HES5 SIX1 JAG1 SLC17A8 CLRN1 CDKN2D EYA1 PTK7 CDKN1B NOG TMPRSS3 COL11A1 LOC102723475 IGF1R SRRM4 SLC12A2 FGFR1 CHD7 JAG2 NR2F1 HES1 EMX2

Gene list: abnormal cochlear inner hair cell number
abnormal number of the flask-shaped inner hair sensory cells of the organ of Corti which are in synaptic contact with sensory as well as efferent fibers of the auditory nerve (Mammalian Phenotype Ontology, MP_0004394)
Link: http://www.informatics.jax.org/searches/Phat.cgi?id=MP:0004394
